# positive regulation of ferrous iron binding

Organism: Homo sapiens
Source: miEAA, miRPathDB GO Biological process mature

microRNAs (1):
- hsa-miR-5694
